Organism: Homo sapiens
Source: DisGeNET, all sources
Class: Laboratory Procedure

Score 0.1 to 0.3 (6):
G6PD, GPX1, HBA1, HBA2, HBB, CASK

Disease: Heinz-Ehrlich Body Measurement
UMLS: C2697573
